PATZ1 (POZ/BTB and AT hook containing zinc finger 1)
Homo sapiens, ChEA3 tissue library, colon

Content: genes co-expressed with the factor in samples of this tissue

Co-expressed genes (300):
ZNF48, TCF3, EHMT2, PYGO2, MTA1, TKT, RNF187, NAP1L4, ZBTB12, PIP4K2B, ATXN7L2, RCC2, MTA2, WDR6, EEF1A1, CBX2, ILF3, NUP210, MBD3, RPS2, QSOX2, RPL29, RPL18, TRIM28, LSM14B,
WDR5, RNF220, TNPO2, EIF3D, RPL19, HEXIM2, RPL30, NELFA, RPSA, ASIC1, ANKRD13B, KDM1A, NT5M, RPS10, ZNF581, RPL12, RPS12, SHMT2, TEKTIP1, HNRNPA0, MMS19, DHX34, DHX30, NAP1L1, ZCCHC3,
CHD4, NSUN5, RPL15, LLGL1, FBL, CSNK1G2, SBK1, RPA2, PARP1, SPOUT1, IRX3, POLD1, TACC3, DVL2, RPL7A, PRMT1, GIT1, LDB1, ADISSP, POMGNT2, DPP7, TRAP1, ELFN1, FOXK2, KAT2A,
TOP1MT, ACD, NONO, FBXL19, PYCR2, UBTF, RPL14, UBE2O, RPL13A, KHDRBS1, SSRP1, ADPRS, DHX37, RNPS1, U2AF2, IMPDH1, EEF1G, CAD, SMIM45, RPS11, FAM241B, ANP32A, SRSF9, RPS20, ADGRB2,
WDR82, USP5, HDHD5, GNAZ, RRP1B, PELP1, MCM2, CCDC78, TEX22, EEF1D, RPS17, RPL24, RANGAP1, EEF2, RPL6, DBNDD1, XPO5, THAP11, CADM4, CDCA4, RPA1, DHRS13, CD2BP2, PRRC2B, ABCA2,
MCM3, HSD17B1P1, EIF3L, PRRC2A, TUBB, CDC34, IRF2BP1, GMEB2, POLR3H, RPL8, SLC4A2, SLC19A1, WNT10B, ENTR1, WRAP73, LARGE2, DDX54, ATXN10, PPP1R8, AKT1, SAPCD2, ALKBH2, IRX5, SNRPB, RNF40,
NOB1, HAGHL, ELAVL1, RPS23, APEX1, MARCHF9, TBCD, RPL10, IMPDH2, LMNB2, PTDSS2, FBXO41, USP22, CDK2, ZNF74, CPNE1, BOD1, CDK5R1, GDPD5, HNRNPL, BRAT1, EFTUD2, MRGBP, AGAP3, PGD,
ELAC2, PTK7, CDK4, RPS5, ASPNAT, RPL27, RPS19, ZMYND19, CDCA7L, RPL11, PHF19, PPP5C, RPS27A, ARMC6, ZNF316, TSEN34, E2F1, ALKBH4, FAM171A2, CBX8, SLBP, MRPS26, RPL7, RAN, SPINDOC,
EIF3G, LRP3, EPOP, CSPG5, GEMIN4, SET, PBX2, IPO4, SPTBN2, STK32C, KLHL22, PPP1R26, CASTOR3P, ZNF202, MCM7, ZNF740, RPL18A, THOP1, UHRF1, AHCY, ACTG1, ABCF2, SENP3, NOP2, GTF2H4,
BTBD2, FARSA, CCT7, SAE1, AEN, YTHDF1, SNN, STRN4, MLLT1, RP11-5P18.10, NT5DC2, RPLP0, PAX9, NCAPH2, XAB2, PEX5, MAML1, SMARCC1, PTDSS1, SF3B2, NELFB, UNC45A, ADGRL1, MCM6, TFDP1,
CBX6, LMNB1, AIF1L, DOC2GP, ATXN7L3B, SSBP4, MCM5, IPO5, PLEKHG4, GTF2F1, ZNF689, PTPRU, RPL4, NR2C2AP, RBM10, UTP18, CMTR1, CBFB, ENO2, PKN1, KIF2C, ESS2, NUP188, NCAPD2, AC012358.4,
DNAJC9, POLR2C, NPHP4, SUPT16H, ARHGEF19, PTOV1, PAK6, PDRG1, MEN1, ASB1, CTBP1, KRI1, MEX3A, ZNF746, SLC3A2, TCAP, SMARCB1, NPM3, SMARCD1, SEPHS1, DDX28, NAT14, EEF1B2, PSMB4, UNG
